Transcription factor: SPZ1 (spermatogenic leucine zipper 1)
Species: Homo sapiens
Database: ChEA3 tissue library, muscle
Content: genes co-expressed with the factor in samples of this tissue

Co-expressed genes (300):
AC009299.4, HYDIN, SEMG2, CT476828.21, CT476828.5, PABPC1P13, RP11-331G2.6, ZAN, LPA, ADAD1, OR52A1, ADAM29, C4orf50, MROH2B, GNRHR2, AC008132.13, MAS1, REXO1L1P, ZFRP1, MYT1L, C13orf42, SLC22A8, TCP10L3, TRPM1, VN2R3P,
C2orf78, GABRG3, CT476828.20, HHLA1, NEUROD4, GOLGA6L22, CCER1, RP11-526D8.7, SFTPB, POU2AF1, GRIN2B, AC005281.1, RP11-460G11.2, SSX6P, NOS2P3, CH17-13I23.1, ROCK1P1, MIPEPP2, BOD1L2, CFAP65, USP17L11, CDC27P3, GRID2, CUBNP1, RP11-153I24.5,
KLHL1, MTCO3P39, NLRP13, AC009091.1, ABCA13, CTAGE13P, C4orf36, GOLGA8F, HNF4GP1, GPRC6A, TBC1D8B, OFCC1, RFX4, OR10C1, KSR2, ST8SIA3, DCAF8L2, CALB1, UGT2A1, ARHGAP42P4, MZB1, CDC27P1, CRISP1, TPD52L3, SKINT1L,
PCSK5, DSG4, MAB21L3, MOBP, POTEC, CFAP54, TMEM212, CSMD3, TMEM45A, MORC4, FAM9B, PIWIL1, ELL2P3, TOPAZ1, DUX4L26, HRG, RP11-153M7.3, UPP2, FTO, KIAA2012, HERC2P5, PPIAL4G, RP11-341D18.2, HERC2P8, PARP15,
SPATA31D2P, MTCO1P1, BLOC1S6, TEX13C, CYSLTR1, POU6F2, ZNF72BP, PACRGL, OR11A1, IYD, RGSL1, ORC4, XKR9, GLIPR1L2, SLCO1A2, RAB6C-AS1, UGT8, MORC1, RP11-10O17.1, HTN1, DNAH7, SCGB3A2, RAD51AP2, CCR6, GYG2P1,
ELL2P4, ASB3, GABRA1, SLC22A10, OR4A14P, STPG2, FOXD4L5, MIPOL1, KLRD1, LDHAL6CP, ASTN2, TMCO5A, SPATA31D1, OR2H1, U66059.29, DCC, KCNK10, GPR12, CCDC122, FAM110D, SLC9A4, LRRK1, PIK3C2G, OR4G3P, ANKRD20A8P,
USP17L6P, SCIN, DLGAP2, DCDC1, SLC12A3, RP11-308D16.2, TBC1D29P, ABHD12B, TCTN1, CHIAP2, SULT1B1, RP1-172B20.6, GRAMD4P3, LRTM3, OR2J1, ADCY10, MC2R, RP11-391J13.1, DUX4L19, ABCC13, ODF2L, ZNF788P, MAP3K19, GUCY2GP, PCDHA4,
METTL21A, KPNA5, SH2D4B, FAM221A, KCNV1, OR8H1, VN1R7P, SHC4, ARHGAP42P5, NME7, SLC19A4P, ANKRD36BP2, ADGRF1, HTN3, RP11-497J7.4, EXD1, PLA2G4D, HSF5, NIBAN3, SLC7A9, ANKRD20A3P, FAM228B, SPATA31D5P, CNGB3, RILPL2,
IDO2, WDPCP, AMER2, EYS, SCN10A, AC105342.1, KIAA1328, KYNU, SLC13A1, SLC22A24, UNC80, RASEF, FSIP2, ZNF670-ZNF695, EPPIN, PHKBP1, RP11-748H22.2, CDH7, IQCF3, OR4G1P, AL023806.1, PLCZ1, WTIP, SPATA31E2P, ZC3H11D,
RP11-14J7.7, EFCAB6, SLC22A25, GABRG2, ACTL11P, GALR1, HCFC2P1, ORC6, KIF6, FAM135B, GABRG1, RP11-74M13.4, GS1-54N10.1, UTS2B, NOL8P1, CA5A, FRK, STK33, SMC1B, RP11-353J17.3, C3P1, USH2A, ZSCAN30, SNTG1, SCN1A,
OR7D2, AC009541.1, ST18, FUT9, CCDC125, PRDM7, INTU, TBC1D32, BRS3, CCDC169, GSTO2, TOGARAM2, ACBD7, CHIA, FBXW10, XRCC2, ADAMTSL3, GOLGA8CP, AC073065.3, MTRFR, SPC25, RP1-274L7.4, TMEM239, CYB5R5, C18orf63,
GP2, XKR7, ZKSCAN3, TCAF2, RP4-791C19.1, FAM241A, SRRM4, CTD-2311M21.2, C1orf141, OPHN1, FBXO24, RP11-107P7.6, PON3, RP11-56P9.10, FMO8P, MGAT4D, ZNF716, CDKL5, SPINK9, TEX9, CYB5R4, RP11-169L17.3, AC125634.1, GJA10, SCD5
